Organism: Homo sapiens
Source: UniBind robust binding sites (part 4 of 6)
Method: ChIP-seq peaks with a well-placed motif match, within 1000 bases of a transcription start site; from most of the collection's experiments

Genes with a site, most supported first, continued:
LDHA, TMEM86A, ENSG00000255270, NAV2, ENSG00000270607, ENSG00000254906, FANCF, SVIP, AC006299.1, ANO3, ENSG00000254819, CCDC34, LIN7C, BDNF-AS, BDNF, DNAJC24, DCDC1, ENSG00000281880, ENSG00000285283, AL078612.1, PRRG4, CSTF3, CSTF3-DT, ENSG00000241255, C11orf91,
LINC02722, ENSG00000255161, CAPRIN1, LOC101929918, ABTB2, ELF5, PDHX, APIP, ENSG00000255443, AC090692.3, AL136146.2, ENSG00000241228, MIR3973, COMMD9, PRR5L, TRAF6, RAG1, ENSG00000280331, IFTAP, RAG2, MIR129-2, AC068205.2, AC087521.4, CD82-AS1, AC044839.2,
SLC35C1, CRY2, PEX16, MDK, CHRM4, LRP4, AC021573.1, ARFGAP2, PACSIN3, DDB2, MADD, MIR4487, PSMC3, FNBP4, NUP160, PTPRJ, MIR3161, ENSG00000205044, ENSG00000274150, LRRC55, SSRP1, SLC43A3, UBE2L6, MED19, TMX2,
TMX2-CTNND1, SELENOH, ENSG00000254732, ENSG00000290827, GLYATL1-AS1, DTX4, MPEG1, AP002358.1, LOC102723575, AP000640.1, STX3, MS4A5, TMEM109-DT, TMEM132A, VWCE, TKFC, DDB1, SYT7, RPLP0P2, MYRF, MYRF-AS1, FTH1, ENSG00000279491, RPS2P37, INCENP,
AP002793.1, ASRGL1, AP003306.2, AP003064.1, GANAB, SNORA57, CSKMT, ENSG00000255432, C11orf98, HNRNPUL2, HNRNPUL2-BSCL2, TMEM179B, AP001160.3, TMEM223, MIR6514, TEX54, RNU2-2, ENSG00000285388, ATL3, SPINDOC, RCOR2, COX8A, ENSG00000256100, MACROD1, STIP1,
ENSG00000288852, ENSG00000289486, TRPT1, NUDT22, PPP1R14B, PPP1R14B-AS1, AP001453.2, PLCB3, KCNK4, KCNK4-CATSPERZ, CATSPERZ, ESRRA, LINC02724, ENSG00000289058, RASGRP2, MEN1, ATG2A, MAJIN, SNX15, ENSG00000270775, CDCA5, ZFPL1, VPS51, TM7SF2, AP003068.1,
SYVN1, POLA2, ENSG00000285816, AP000944.6, CDC42EP2, LOC105369344, DPF2, TIGD3, ENSG00000289231, NEAT1, ENSG00000278144, MIR612, FAUP4, ENSG00000289259, ENSG00000289883, MALAT1, AP000769.2, TALAM1, SCYL1, EHBP1L1, ENSG00000289339, KAT5, RNASEH2C, FOSL1, SART1,
GAL3ST3, YIF1A, RIN1, B4GAT1, B4GAT1-DT, AP001107.5, ZDHHC24, ACTN3, RBM14, RBM14-RBM4, TOP6BL, SPTBN2, RCE1, RNU7-23P, MIR6860, KDM2A, AP001885.2, RAD9A, PTPRCAP, AIP, PITPNM1, ENSG00000231793, UNC93B1, NDUFS8, GLTC1,
KMT5B, LRP5, TPCN2, AP007216.1, FADD, ENSG00000279459, DHCR7, KRTAP5-14P, NUMA1, LRRC51, LRTOMT, ANAPC15, CLPB, LINC01537, ENSG00000255786, PLEKHB1, UCP2, AP003717.4, ENSG00000256189, PGM2L1, AP001085.1, MIR548AL, LIPT2, LIPT2-AS1, RNF169,
NEU3, ENSG00000255136, TPBGL, ARRB1, MOGAT2, ENSG00000255507, PPP1R1AP1, WNT11, EMSY, EMSY-DT, AP001189.4, TSKU, TSKU-AS1, GDPD4, CLNS1A, ENSG00000254829, KCTD14, ALG8, KCTD21-AS1, USP35, KCTD21, GAB2, TENM4-AS1, DDIAS, ANKRD42,
ANKRD42-DT, CCDC90B, ENSG00000255234, DLG2, TMEM126B, SYTL2, CCDC83, ENSG00000279742, ENSG00000254699, EED, ENSG00000288809, TMEM135, HMGB3P25, SLC36A4, TAF1D, BKGD, ENSG00000284057, MRE11, ANKRD49, FUT4, AMOTL1, SRSF8, ENDOD1, FAM76B, CEP57,
CCDC82, JRKL, ARHGAP42, ARHGAP42-AS1, CEP126, ENSG00000256035, ENSG00000204403, CASP1, CARD16, ENSG00000255221, ENSG00000290797, ENSG00000289383, CWF19L2, ALKBH8, SLN, CUL5, AP003307.1, C11orf65, POGLUT3, EXPH5, AP003123.1, ARHGAP20, AP002008.1, SIK2, PPP2R1B,
C11orf52, DIXDC1, TEX12, PTS, PLET1, LOC100132686, LINC02762, AP003100.2, TTC12, TTC12-DT, AP002755.1, LOC101928940, CADM1, AP006216.3, PAFAH1B2, ENSG00000254678, SIDT2, TMPRSS13, IL10RA, TMPRSS4, SCN4B, MPZL3, ATP5MG, AP001267.1, ENSG00000285827,
KMT2A, ENSG00000255239, BCL9L, RN7SL688P, ENSG00000255121, CENATAC, RPS25, TRAPPC4, ENSG00000283704, AP003392.4, DPAGT1, ENSG00000289124, ENSG00000245385, ENSG00000263873, TRIM29, POU2F3, ARHGEF12, AP001977.1, MIRLET7A2, MIR100HG, ENSG00000254935, JHY, HSPA8, AP000926.2, SCN3B,
ZNF202, ENSG00000290080, OR6M2P, ENSG00000290781, OR10S1, OR8D1, VSIG2, ROBO3, AP001007.3, EI24, STT3A, CDON, RPUSD4, SIRAL1, FOXRED1, SRPRA, LINC02725, ENSG00000288975, SENCR, ZNF123P, ENSG00000289223, APLP2, MIR4697, IGSF9B, VPS26B,
NCAPD3, B3GAT1-DT, AP001999.1, LINC02684, KDM5A, B4GALNT3, NINJ2-AS1, FBXL14, WNT5B, ADIPOR2, ENSG00000256902, FKBP4, ITFG2-AS1, FOXM1, RHNO1, TULP3, TSPAN9, CRACR2A, ENSG00000283138, ENSG00000118976, PARP11, CCND2, ENSG00000285901, ENSG00000272921, KCNA6,
KCNA1, AC005906.2, TNFRSF1A, ENSG00000276718, NCAPD2, MRPL51, ENSG00000255966, GAPDH, ENSG00000269968, IFFO1, ZNF384, ENSG00000289303, PTMS, P3H3, USP5, TPI1, PTPN6, C1R, RPS20P29, SLC2A3, C3AR1, NECAP1, ENSG00000279865, ZNF705A, AC092745.4,
RIMKLB, PHC1, AC006581.2, LINC02367, AC009533.3, AC009533.4, LOC105369728, ENSG00000291107, CLECL1P, CLEC2B, GABARAPL1, ENSG00000255958, KLRD1, KLRC1, YBX3, ENSG00000255790, RPL23AP66, DUSP16, GPR19, MIR614, GPRC5D-AS1, HEBP1, HTR7P1, AC023790.2, FAM234B,
AC007527.2, ATF7IP, H4C16, DERA, RPL7P40, AEBP2, ST8SIA1, ETNK1, ETNK1-DT, AC087235.2, LINC02955, SOX5, KRAS, BHLHE41, AC022509.3, ITPR2, C12orf71, CCDC91, AC022364.1, AC023511.1, CAPRIN2, LINC00941, AC010198.1, ENSG00000226472, ENSG00000290531,
FLJ13224, RPLP2P4, RESF1, ENSG00000255760, BICD1, BICD1-AS1, YARS2, AC087588.3, ALG10, ALG10B, CPNE8, KIF21A, SLC2A13, LOC105369736, CNTN1, PDZRN4, ZCRB1, ENSG00000257225, PRICKLE1, ADAMTS20, AC025253.2, LOC100419293, SLC38A2, SLC38A2-AS1, AMIGO2,
PCED1B, AC008083.2, RPAP3, ENSG00000257433, RAPGEF3, SLC48A1, AC004241.4, HDAC7, ENSG00000257488, AC121338.1, VDR, AC121338.2, ENSG00000257985, AC004801.5, ASB8, CCDC184, CCNT1, DRC2, RPL32P27, FKBP11, ARF3, WNT10B, PRKAG1, TUBA1A, TUBA1C,
ENSG00000258101, DNAJC22, SPATS2, KCNH3, AC020612.4, MCRS1, PRPF40B, NCKAP5L, BCDIN3D-AS1, RACGAP1, GPD1, AC008147.1, SLC11A2, TFCP2, POU6F1, DAZAP2, SCN8A, TAMALIN, ATG101, ENSG00000257830, KRT85, KRT6B, KRT6C, KRT6A, ENSG00000257389,
ENSG00000241146, KRT18, TNS2, RNU6-333P, PFDN5, ENSG00000288663, AAAS, PCBP2, MAP3K12, TARBP2, AC023509.3, LOC100419830, ATF7, ATF7-NPFF, CISTR, HOTAIR, HOXC9, HOXC-AS2, AC012531.1, HOXC6, HOXC4, ENSG00000250432, COPZ1, RDH5, DNAJC14,
TMEM198B, DGKA, SUOX, ERBB3, MYL6, RNF41, ANKRD52, COQ10A, ATP5F1B, PTGES3, HSD17B6, PRIM1, LOC390332, LRP1, LRP1-AS, NXPH4, INHBE, GLI1, LOC124902947, ARHGAP9, MARS1, MBD6, DCTN2, KIF5A, ENSG00000287908,
B4GALNT1, AGAP2-AS1, TSPAN31, CDK4, CYP27B1, METTL1, EEF1AKMT3, ENSG00000257921, ENSG00000257953, CTDSP2, LINC03235, LOC101927608, GIHCG, ATP23, LRIG3, LRIG3-DT, PPM1H, AC078814.1, DPY19L2, ENSG00000290896, RXYLT1, SRGAP1, AC020611.2, KICS2, ENSG00000243024,
XPOT, TBK1, AC135279.4, AC078962.2, AC025262.4, LINC02231, LEMD3, LOC124902953, MSRB3, ENSG00000255866, AC107308.1, RNA5SP362, TMBIM4, ENSG00000228144, IRAK3, GRIP1, AC073530.1, LINC02420, RPL39P28, ENSG00000289173, SLC35E3, MDM2, CCT2, MIR3913-1, MIR3913-2,
BEST3, RAB3IP-DT, AC011601.1, AC089984.1, TBC1D15, GLIPR1, LNCOG, OSBPL8, ENSG00000257526, E2F7, PAWR, PPP1R12A, PPP1R12A-AS1, ENSG00000258215, ENSG00000139323, GALNT4, ENSG00000270344, ENSG00000257725, AC126178.1, LINC01619, BTG1, ENSG00000245904, CLLU1, ENSG00000266923, MTCH2P2,
ENSG00000257345, LOC105369908, SOCS2, SOCS2-AS1, PLXNC1, AC073655.2, CEP83, CEP83-DT, TMCC3, KRT19P2, NR2C1, VEZT, FGD6, USP44, LINC02410, LTA4H, ELK3, RN7SKP11, NEDD1, SLC25A3, ANKS1B, AC078916.1, BLTP3B-DT, MIR1827, AC010205.1,
AC084398.2, NUP37, PARPBP, ENSG00000257994, HCFC2, GLT8D2, AC089983.2, TXNRD1, NOPCHAP1, ALDH1L2, WASHC4, AC079174.1, ABTB3, PRDM4, SART3, ENSG00000257221, SELPLG, SSH1, ALKBH2, FAM222A, TCHP, GIT2, C12orf76, ATP2A2, ENSG00000289311,
VPS29, RAD9B, ENSG00000278993, TCTN1, ENSG00000279925, VHRT, PHETA1, LINC02356, ATXN2, ATXN2-AS, MAPKAPK5, MAPKAPK5-AS1, ENSG00000292259, ERP29, AC073575.2, TRAFD1, HECTD4, RPL6, RASAL1, AC089999.1, DRC10, TPCN1, PLBD2, SDSL, AC026765.2,
MED13L, MAP1LC3B2, SPRING1, RNFT2, ENSG00000290033, FBXW8, TAOK3, ENSG00000256311, BICDL1, RAB35, RAB35-AS1, AC004263.1, RNU4-1, MLEC, C12orf43, ENSG00000279001, AC069209.1, AC069209.2, P2RX4, ANAPC5, ENSG00000256742, RHOF, BCL7A, IL31, B3GNT4,
ZCCHC8, AC127002.2, HCAR1, DENR, HIP1R, ENSG00000280138, ARL6IP4, MPHOSPH9, MTRFR, CDK2AP1, RILPL2, SNRNP35, TMED2, ENSG00000247373, DDX55, ATP6V0A2, ENSG00000250091, AC068790.6, ENSG00000279071, NCOR2, RNU6-927P, UBC, MIR5188, ENSG00000256292, LINC02393,
LINC02369, LINC02368, ENSG00000279500, GLT1D1, RIMBP2, STX2, ENSG00000222438, ADGRD1, ENSG00000280217, AC140118.2, ULK1, AC138466.3, AC138466.1, LINC02361, GALNT9, ENSG00000279704, PXMP2, POLE, ENSG00000256632, ANKLE2, GOLGA3, CHFR, ENSG00000236617, ZNF891, ZNF10,
ENSG00000256825, ZNF268, TUBA3C, TUBA3C-DT, ENSG00000121388, TPTE2-AS1, PSPC1, ZMYM2, ENSG00000237672, GJA3, GJB2, IL17D, AL161772.1, XPO4, LATS2, SKA3, MRPL57, ZDHHC20, MICU2, SACS, LINC00327, PARP4, ATP12A, CPAP, RNF6,
AL138966.2, RASL11A, GTF3A, ENSG00000186184, ENSG00000247381, LINC00543, SLC7A1, UBL3, LINC00365, KATNAL1, ENSG00000225039, UBE2L5, ENSG00000236094, B3GLCT, ENSG00000237637, N4BP2L2, PDS5B, ENSG00000234535, RFC3, NBEA, DCLK1, ENSG00000215486, ALG5, EXOSC8, ENSG00000215483,
ELF1, KBTBD6, KBTBD6-DT, NAA16, VWA8, VWA8-AS1, DGKH, ENSG00000271216, ENOX1, AL162713.1, AL162713.2, AL512506.1, NRAD1, ENSG00000226519, SMIM2-AS1, ENSG00000230731, ENSG00000289852, NUFIP1, GPALPP1, GTF2F2, AL138963.4, RN7SL288P, LRRC63, RNU2-6P, LINC01198,
ITM2B, AL161421.1, CDADC1, ENSG00000288743, SETDB2, PHF11, EBPL, KPNA3, AL136301.1, RNY4P9, ENSG00000176124, ENSG00000275559, ENSG00000276089, RNY1P6, DHRS12, ENSG00000231856, UTP14C, NEK3, VPS36, CKAP2, CKAP2-DT, DIAPH3, TDRD3, MIR548X2, AL160254.1,
PCDH9, COMMD6, UCHL3, ENSG00000261553, ENSG00000178734, ACOD1, MYCBP2, LOC127898562, SLAIN1, MIR3665, RBM26, RBM26-AS1, NDFIP2, NDFIP2-AS1, MIR17HG, GPC5, ENSG00000289204, SOX21, SOX21-AS1, ABCC4, RNY4P27, DNAJC3, DNAJC3-DT, ENSG00000286334, IPO5,
FARP1-AS1, STK24, ENSG00000224418, RPS6P23, UBAC2, UBAC2-AS1, TM9SF2, ENSG00000203441, CLYBL-AS2, ZIC2, PCCA, ENSG00000274605, ENSG00000287330, GGACT, FGF14-IT1, FGF14-AS2, TPP2, TEX30, BIVM, POGLUT2, BIVM-ERCC5, ERCC5, ENSG00000289454, LINC00460, EFNB2,
ARGLU1, ENSG00000272274, ABHD13, LIG4, IRS2, AL355974.2, ENSG00000289010, ARHGEF7, AL139384.2, F7, PCID2, CUL4A, LAMP1, DCUN1D2, SLC9D1, CDC16, UPF3A, CHAMP1, OR11P1P, CCNB1IP1, OSGEP, APEX1, PIP4P1, PNP, ANG,
RNASE4, ENSG00000259171, ENSG00000259144, ENSG00000258963, EDDM3A, EDDM3B, ZNF219, AC243972.1, TRAV3, TRAV13-2, ENSG00000259068, ENSG00000256221, TRAJ47, TRAJ40, TRAJ8, TRAJ7, TRAJ4, TRAJ3, ABHD4, AC243965.2, MRPL52, REM2, PRMT5, PRMT5-DT, AJUBA,
ENSG00000258457, ENSG00000259132, ENSG00000280129, C14orf93, ENSG00000279656, PSMB5, LOC105370705, BCL2L2-PABPN1, DHRS2, DHRS4L1, CARMIL3, IPO4, AL136295.17, CHMP4A, ENSG00000254692, GMPR2, NEDD8, NEDD8-MDP1, TINF2, ENSG00000289979, RIPK3, KHNYN, SDR39U1, ENSG00000258744, CMA1,
HECTD1, ARHGAP5, ENSG00000258655, RNU6-7, AL161665.2, RNU6-8, AL136298.1, NPAS3, EAPP, ENSG00000279423, PPP2R3C, PRORP, ENSG00000258790, INSM2, RALGAPA1, NKX2-1, ENSG00000253563, ENSG00000257520, PAX9, LOC112268136, MIA2, MIA2-AS1, FBXO33, LOC105370460, ENSG00000286464,
FKBP3, MIS18BP1, RPL36AL, MGAT2, KLHDC2, NEMF, RN7SL3, RN7SL2, AL627171.1, ENSG00000282885, ENSG00000289531, RN7SKP193, SOS2, L2HGDH, DMAC2L, SAV1, ENSG00000289866, ENSG00000258711, TRIM9, FRMD6, NID2, PTGER2, ENSG00000289424, TXNDC16, GPR137C,
ERO1A, PSMC6, GNPNAT1, GNPNAT1-DT, DDHD1, DDHD1-DT, AL365295.2, AL163953.1, RPS3AP46, CDKN3, GCH1, MAPK1IP1L, DLGAP5, NAA30, CCDC198, AL132989.1, LRRC9, AL133299.1, DHRS7, SIX1, MNAT1, ENSG00000279633, PPP2R5E, ENSG00000261242, SGPP1,
SYNE2, MIR548H1, MTHFD1, ENSG00000234911, AKAP5, HSPA2, ENSG00000259160, SPTB, ENSG00000288779, MAX, ENSG00000289208, PALS1, ARG2, RN7SL369P, ZFYVE26, ENSG00000258623, AL133313.1, RNU6-921P, DCAF5, SLC8A3, COX16, MAP3K9, PCNX1, AC004817.1, DCAF4,
RN7SL586P, RBM25, ENSG00000252839, ENSG00000258376, ENSG00000133961, AC005280.2, ENSG00000285006, DNAL1, MIR4505, MIDEAS-AS1, PTGR2, ENSG00000258653, ENTPD5, LTBP2, LOC100419503, YLPM1, DLST, TMED10, AL691403.2, AF111167.1, ENSG00000289340, FOS, ENSG00000259319, ENSG00000289918, TGFB3,
IFT43, RN7SKP17, IRF2BPL, AC007686.3, LINC02288, LINC02289, TMEM63C, TMED8, SAMD15, SPTLC2, ALKBH1, SLIRP, SNW1, SLIRP-OT1, SEL1L, AL049775.2, AL049775.3, HISLA, PTPN21, ZC3H14, EML5, TTC8, EFCAB11, ENSG00000259053, CALM1,
TTC7B-AS2, TTC7B, LINC02321, DGLUCY, AL135818.3, CCDC88C-DT, PPP4R3A, TRIP11, SLC24A4, ITPK1, SERPINA1, ENSG00000289541, SERPINA12, SERPINA5, SERPINA3, DICER1-AS1, SCARNA13, BDKRB1, ATG2B, GSKIP, AK7, PAPOLA, ENSG00000260806, LOC105370645, LINC02325,
LINC02914, AL132796.2, CCDC85C, AL160313.1, CYP46A1, EML1, ENSG00000258504, SLC25A29, ENSG00000258620, MIR433, MIR431, SNORD114-28, SNORD114-27, PPP2R5C, ENSG00000289049, DYNC1H1, MOK, ENSG00000289862, RPL23AP11, AL132801.1, TRMT61A, ENSG00000260285, BAG5, COA8, ENSG00000256500,
RNU4-68P, PPP1R13B, PPP1R13B-DT, ENSG00000258748, ENSG00000289840, SIVA1, ZBTB42, ENSG00000279140, AL583810.3, PLD4, LOC124903398, JAG2, TEX22, CRIP2, CRIP1, ENSG00000257341, IGHV3-32, IGHV3-52, IGHV5-78, MIR5195, IGHV7-81, IGHVIII-82, ENSG00000290326, LOC105370728, ARHGAP11B-DT,
ARHGAP11B, LINC02352, LINC03034, KLF13, ENSG00000215296, EMC4, SLC12A6, ENSG00000280396, DPH6, DPH6-DT, AC087516.1, MEIS2, ENSG00000288808, TMCO5A, LINC01852, ENSG00000259380, SPRED1, RASGRP1, FSIP1, LOC105370941, GPR176, GPR176-DT, SRP14, SRP14-DT, RPLP0P10,
RPL9P27, KNL1, C15orf62, DNAJC17, ZFYVE19, VPS18, CHAC1, LOC105376713, OIP5, NUSAP1, RTF1, TYRO3, ENSG00000259838, MAPKBP1, LOC105370792, TMEM87A, GANC, ZNF106, HAUS2, LRRC57, ENSG00000285942, STARD9, ENSG00000246283, TTBK2, TGM5,
TUBGCP4, ZSCAN29, ELL3, SERF2, ENSG00000262560, SERINC4, HYPK, GOLM2, ENSG00000289277, SPG11, DUOXA1, AC051619.7, GATM, AC025580.3, AFG2B, ENSG00000259354, AC090527.3, LOC105370802, FBN1, FBN1-DT, CEP152, ENSG00000259700, USP8, RNA5SP395, TIPE3,
AC020891.1, AC066613.1, LYSMD2, TMOD2, AC026770.1, TMOD3, AC023906.2, RPS13P8, ARPP19, ATOSA, ENSG00000287500, ENSG00000280362, RSL24D1, NEDD4, RN7SL568P, RFX7, TCF12, ENSG00000285253, TCF12-DT, AC084781.1, ADAM10, ENSG00000286897, MINDY2, MINDY2-DT, CCNB2,
MYO1E, RPL21P114, GTF2A2, AC009654.1, ENSG00000240163, ENSG00000273721, ENSG00000291297, ENSG00000259557, TLN2, ENSG00000259370, TPM1, ENSG00000259498, RPS27L, RAB8B, APH1B, FBXL22, MIR422A, DAPK2, SNX1, CIAO2A, CSNK1G1, TRIP4, PIF1, PLEKHO2, ENSG00000249240,
PDCD7, CLPX, PARP16, RNU5B-1, DPP8, HACD3, RAB11A, MEGF11, DIS3L, DIS3L-AS1, TIPIN, MAP2K1, SMAD3, MAP2K5, ENSG00000260602, FEM1B, ENSG00000260657, CORO2B, ANP32A, ENSG00000259265, PAQR5, PAQR5-DT, AC027237.4, RPLP1, TLE3,
CT62, MYO9A, SENP8, PKM, PARP6, HEXA, HEXA-AS1, ENSG00000260729, ENSG00000261281, BBS4, HIGD2B, AC103874.1, CD276, LOXL1-AS1, STOML1, PML, ISLR, STRA6, PPIAP46, AC090826.2, ENSG00000286696, ARID3B, CLK3, EDC3, CSK,
MIR4513, SCAMP2, COX5A, RPP25, PPCDC, ENSG00000260483, ENSG00000261714, AC105137.2, PTPN9, IMP3, AC105020.6, CIMAP1C, UBE2Q2, ETFA, ISL2, SCAPER, TSPAN3, PEAK1, HMG20A, LINGO1-AS1, CIB2, IDH3A, IREB2, CHRNA5, ENSG00000279235,
MIR184, TMED3, ST20-MTHFS, ENSG00000259642, AC015871.4, ENSG00000288604, BCL2A1, ZFAND6, LINC00927, ENSG00000270919, MIR5572, RNU6-380P, MESD, LOC128071545, ENSG00000289704, ENSG00000289703, RPS17, ENSG00000278013, ENSG00000284803, CPEB1, CPEB1-AS1, AP3B2, ENSG00000228141, HOMER2, RAMAC,
ENSG00000260608, BTBD1, MIR4515, UBE2Q2P1, LINC00933, ENSG00000176700, ENSG00000291159, NMB, ENSG00000291212, ENSG00000259375, MIR1276, ENSG00000259195, MRPS11, MRPL46, DET1, ENSG00000173867, HAPLN3, MFGE8, ABHD2, AC013565.3, RNU7-195P, ENSG00000279708, MIR9-3HG, AC133637.2, LOC105371031,
RHCG, LINC00928, KIF7, WDR93, PEX11A, MESP1, MESP2, IDH2, SEMA4B, MAN2A2, UNC45A, HDDC3, PRC1-AS1, PRC1, VPS33B, VPS33B-DT, AC068831.6, ENSG00000284946, AC106028.2, AC106028.4, ENSG00000272888, ENSG00000289200, ENSG00000258611, MCTP2, LETR1,
ENSG00000285700, AC012409.4, SCDAL, SPATA8-AS1, LOC124903587, FAM169BP, ENSG00000259424, TTC23, LRRC28, AC015660.5, MEF2A, LOC105371022, SPATA41, AC015712.4, ENSG00000272639, AC090907.3, SELENOS, AC090164.2, ENSG00000289271, TM2D3, ENSG00000289028, MPG, NPRL3, LUC7L, MRPL28,
ENSG00000282907, RAB40C, METTL26, RHOT2, STUB1, STUB1-DT, FBXL16, METRN, ANTKMT, HAGHL, CIAO3, AL031716.1, ENSG00000260702, CACNA1H, ENSG00000259910, TPSP2, UBE2I, AC120498.9, BAIAP3, UQCC4, CLCN7, IFT140, ENSG00000278987, MAPK8IP3-AS1, NME3,
NDUFB10, TBL3, ENSG00000277602, NTHL1, TSC2, MLST8, RNPS1, ENSG00000260778, TBC1D24, AC106820.4, PDPK1, KCTD5, ENSG00000279901, SRRM2, SRRM2-AS1, ELOB, AC092117.1, PRSS21, AC003965.2, LOC101929566, FLYWCH2, PAQR4, TNFRSF12A, CLDN6, BICDL2,
LOC100128770, ZSCAN10, LOC124903629, ZNF205, AC108134.2, AJ003147.1, MEFV, ENSG00000263212, C16orf90, RPL18P12, SLX4, CREBBP, SRL, TFAP4, CORO7-PAM16, CORO7, CDIP1, ENSG00000261442, DNAAF8, ANKS3, ROGDI, UBN1, GLYR1, AC018767.1, METTL22,
ENSG00000140650, TMEM186, USP7, HAPSTR1, ATF7IP2, NUBP1, ENSG00000289073, ENSG00000280153, CLEC16A, SOCS1, MIR548H2, SNN, ENSG00000262420, TXNDC11, ZC3H7A, AC010654.1, GSPT1, LOC124900383, AC010333.3, CPPED1, ERCC4, MRTFB, MIR193BHG, MIR365A, BFAR,
NTAN1, BMERB1, CEP20, ABCC1, TMC7, ITPRIPL2, ENSG00000261427, ENSG00000280265, GDE1, CCP110, VPS35L, GPRC5B, REXO5, ERI2, METTL9, AC005632.3, POLR3E, CDR2, CDR2-DT, PALB2, DCTN5, RBBP6, TNRC6A, SLC5A11, ARHGAP17,
ENSG00000260714, LCMT1, LCMT1-AS1, ZKSCAN2, ZKSCAN2-DT, IL21R-AS1, TPRKBP2, SBK1, CLN3, ENSG00000261832, APOBR, IL27, NUPR1, RABEP2, LAT, AC009133.2, PAGR1, ENSG00000281348, MVP, SEZ6L2, ASPHD1, KCTD13, ENSG00000247735, TAOK2, DOC2A,
YPEL3, YPEL3-DT, MAPK3, CORO1A, SMG1P5, ENSG00000273724, TBC1D10B, ZNF48, ZNF771, DCTPP1, ENSG00000260678, RNF40, CFAP119, MIR762HG, MIR4519, BCL7C, MIR762, AC135048.2, CTF1, FBXL19, FBXL19-AS1, HSD3B7, VKORC1, ENSG00000255439, PRSS8,
FUS, ENSG00000289930, ITGAX, ZNF267, RNA5SP413, LINC02167, RNA5SP411, RNA5SP412, ENSG00000261356, SHCBP1, VPS35, ORC6, GPT2, NETO2, ENSG00000261017, ABCC11, AC026470.2, CBLN1, SYNAGE, TENT4B, NKD1, ENSG00000260887, RBL2, AKTIP, RPGRIP1L,
FTO, IRX3, ENSG00000245694, AC106742.1, IRX5, ENSG00000289307, ENSG00000279764, OGFOD1, NUDT21, MT2A, MT1E, MT1X, ENSG00000259827, NUP93, HERPUD1, CPNE2, ENSG00000260148, RSPRY1, PSME3IP1, CCL22, CCL17, DOK4, ENSG00000288753, AC092118.2, KIFC3,
RNU6-20P, USB1, ZNF319, CFAP263, SETD6, ENSG00000289004, SLC38A7, ENSG00000246898, ENSG00000260650, DYNC1LI2, DYNC1LI2-DT, CA7, PDP2, CES4A, CBFB, NOL3, MATCAP1, SLC9A5, PLEKHG4, ZDHHC1, HSD11B2, AC009061.1, CTCF, LOC100505942, ACD,
PARD6A, TSNAXIP1, RANBP10, THAP11, NUTF2, CENPT, PSKH1, ENSG00000261884, PSMB10, NFATC3, SLC7A6OS, PRMT7, ENSG00000279693, SMPD3, AC099521.3, ZFP90, LOC124903808, TANGO6, HAS3, UTP4, CHTF8, DERPC, VPS4A, PDF, AC026464.2,
WWP2, AARS1, DDX19B, ST3GAL2, IL34, ENSG00000279122, ENSG00000279123, VAC14, ZNF19, TAT-AS1, AP1G1, AC009127.1, PMFBP1, ENSG00000279757, PSMD7, PSMD7-DT, GLG1, RFWD3, TMPOP2, ZFP1, CTRB2, GABARAPL2, ADAT1, VN2R10P, WWOX,
CDYL2, CMC2, CENPN, ENSG00000286221, AC092718.4, PKD1L2, GAN, ENSG00000289067, CMIP, ENSG00000279841, AC099524.1, ENSG00000289733, MPHOSPH6, ENSG00000261029, AC099506.3, COTL1, USP10, KIAA0513, ENSG00000289551, GSE1, CLMB, ENSG00000279907, AC092723.4, AC092327.2, FOXF1,
FENDRR, MTHFSD, FLJ30679, AC093519.2, ENSG00000289336, C16orf95, C16orf95-DT, FBXO31, MAP1LC3B, ZCCHC14, ZCCHC14-DT, ENSG00000260498, ZFPM1, MVD, SNAI3-AS1, RNF166, CTU2, ENSG00000224888, AC138028.5, CDT1, ACSF3, ZNF778, ZNF778-DT, ANKRD11-AS2, RNU6-430P,
RPL13, ENSG00000200084, CPNE7, SPATA2L, VPS9D1, ZNF276, FANCA, TCF25, CENPBD1P, AFG3L1P, GEMIN4, DBIL5P, INPP5K, PITPNA-AS1, PITPNA, SLC43A2, RTN4RL1-AS1, RTN4RL1, MIR212, MIR132, HIC1, ENSG00000262810, SGSM2, TSR1, ENSG00000289388,
PAFAH1B1, CCDC92B, RAP1GAP2, CTNS, SHPK, ENSG00000262304, ENSG00000262903, RPL21P125, EMC6, TAX1BP3, NCBP3, ATP2A3, ZZEF1, CYB5D2, UBE2G1, SPNS2, ALOX15, TM4SF5, MINK1, CHRNE, GP1BA, ENO3, ENSG00000262678, KIF1C, INCA1,
ZFP3, ZFP3-DT, NUP88, RPAIN, LOC105371509, MED31, C17orf100, AC004706.1, MIR4520-1, MIR4520-2, ALOX12P2, SPICP3, DVL2, PHF23, NLGN2, TMEM256, ENSG00000262481, ENSG00000272884, MPDU1, MPDU1-AS1, SHBG, FXR2, CYB5D1, TRAPPC1, ENSG00000214999,
HES7, ENSG00000288993, MIR6883, SNORD118, TMEM107, ENSG00000266824, BORCS6, AURKB, LINC00324, CTC1, RANGRF, SLC25A35, KRABD2, RPL26, ENSG00000263809, ENSG00000288750, RNF222, MYH10, USP43, AC118755.2, AC005291.2, TMEM220, TMEM220-AS1, ENSG00000285220, AC015908.2,
ENSG00000289964, ZNF18, ENSG00000289910, MAP2K4, RPL21P122, AC084167.1, MIR1269B, ELAC2, LINC02093, AC005304.1, COX10, COX10-DT, PMP22, LOC124903931, ENSG00000279660, AC005703.2, CDRT4, ZSWIM7, RN7SL442P, NCOR1, PIGL, UBB, AC093484.2, ZNF624, AC098850.2,
TNFRSF13B, ENSG00000260328, RNU6-767P, PLD6, FLCN, ENSG00000264187, NT5M, RASD1, MIR33B, MIR6777, SREBF1, ENSG00000280198, AC087164.1, LLGL1, FLII, MIEF2, AC127537.1, B9D1, AC124066.1, MAPK7, ALDH3A2, ENSG00000262681, RNU6-258P, ENSG00000263729, AC087393.2,
TMEM11, TMEM11-DT, NATD1, ENSG00000289453, AC068418.1, WSB1, MIR4522, ITM2BP1, LYRM9, ENSG00000266202, AC061975.8, ENSG00000263788, KRT18P55, H3P41, FOXN1, PIGS, ALDOC, PROCA1, TLCD1, AC010761.6, ENSG00000264138, ERAL1, LOC101927018, ENSG00000263709, TAOK1,
AC068025.1, MIR4523, ABHD15, TP53I13, ENSG00000290082, GIT1, AC104564.4, ANKRD13B, AC023389.1, BLMH, AC005562.1, ENSG00000248121, ENSG00000290395, ENSG00000290928, ATAD5, AC138207.9, AC138207.4, MIR4724, MIR365BHG, C17orf75, CDK5R1, MYO1D-DT, SPACA3, AC024614.4, AC024610.2,
AC004147.1, CCL2, LIG3, UNC45B, ENSG00000266981, SLFN12, ENSG00000267321, TAF15, AC015849.2, CCL5, RDM1, GGNBP2, MIR378J, AC243585.1, HNF1B, YWHAEP7, NPEPPSP1, ARHGAP23, CISD3, CWC25, MIR4727, LASP1, FBXO47, CACNB1, RPL19,
ENSG00000265460, FBXL20, AC005288.1, STARD3, TCAP, ERBB2, PGAP3, ORMDL3, LRRC3C, AC090844.2, GSDMA, PSMD3, MED24, NR1D1, MSL1, CASC3, RARA, ENSG00000287644, RNA5SP441, ENSG00000279775, SMARCE1, AC073508.3, AC004231.3, KRTAP4-6, ENSG00000248807,
KRT15, KRT14, KRT17, P3H4, FKBP10, ACLY, ODAD4, CNP, DHX58, KAT2A, RAB5C, ENSG00000267261, ENSG00000267658, CAVIN1, ATP6V0A1, MIR5010, NAGLU, ENSG00000266929, HSD17B1-AS1, COASY, MLX, TUBG1, RETREG3, TUBG2, AC100793.2,
PSME3, RPL27, IFI35, NBR2, ENSG00000279602, ENSG00000288909, ARL4D, RNU6-470P, MIR2117HG, MIR2117, RNU6-406P, WHSC1L2P, CD300LG, FAM215A, TMUB2, ASB16-AS1, ATXN7L3-AS1, SLC25A39, LOC124904009, DBF4B, EFTUD2, DNAAF19, FAM187A, C1QL1, HEXIM2,
ENSG00000224505, FMNL1, ENSG00000267121, MAP3K14, ENSG00000267446, ARHGAP27, ENSG00000261575, ENSG00000291018, ENSG00000262879, CDC27, AC068234.3, NPEPPS, KPNB1, KPNB1-DT, TBKBP1, TBX21, OSBPL7, SCRN2, AC018521.3, AC018521.6, PNPO, ENSG00000234494, ENSG00000263798, AC018521.4, ENSG00000289599,
NFE2L1, NFE2L1-DT, SNX11, HOXB6, HOXB7, HOXB8, HOXB9, MIR196A1, TTLL6, CALCOCO2, UBE2Z, SNF8, ENSG00000289021, IGF2BP1, AC091133.3, PHOSPHO1, ZNF652, ZNF652-AS1, SPOP, SLC35B1, AC027801.4, AC027801.3, ITGA3, PICART1, PDK2,
AC002401.4, AC002401.1, PPP1R9B, XYLT2, LRRC59, ACSF2, CACNA1G, CACNA1G-AS1, LOC101927253, ANKRD40, LUC7L3, AC005920.4, SPAG9, NME1-NME2, NME1, MBTD1, UTP18, ENSG00000263252, TOM1L1, ENSG00000279059, COX11, STXBP4, AC004584.1, COIL, AKAP1,
AKAP1-DT, MSI2, ENSG00000279555, MSI2-AS1, MRPS23, ENSG00000279069, TSPOAP1, MIR4736, TSPOAP1-AS1, MTMR4, SEPTIN4-AS1, SEPTIN4, LOC124904154, RNU1-52P, MIR21, ENSG00000267318, ENSG00000267526, HEATR6, ENSG00000267416, AC025048.7, LOC100996660, TBX2, ENSG00000267280, AC005901.1, BRIP1,
EFCAB3, ENSG00000239809, METTL2A, AC005972.3, ACE, KCNH6, DCAF7, ENSG00000288894, ENSG00000279369, PSMC5, FTSJ3, SMARCD2, CD79B, SNORD104, SNHG25, SNORA50C, ENSG00000281311, ENSG00000265031, POLG2, CEP95, PLEKHM1P1, LRRC37A3, ENSG00000265883, AXIN2, CEP112

Transcription factor: NFKB1 (nuclear factor kappa B subunit 1)
